Organism: Homo sapiens
Source: Harmonizome dataset DGIdb Drug Targets 2026
Set type: drug
Association: protein-drug associations by data aggregation and curation
Measurement: association by data aggregation

Genes (9):
CHRNA9 CHRNA10 GRIN3B GRIN3A GRIN1 GRIN2D GRIN2C GRIN2A GRIN2B

Set: NERAMEXANE MESYLATE
Link: https://dgidb.org/results?searchType=drug&searchTerms=NERAMEXANE MESYLATE
